Disease: Joubert syndrome 14
Species: Homo sapiens
Database: GenCC gene-disease validity submissions
Identifier: MONDO:0013745

Genes (1):
- TMEM237 (transmembrane protein 237): moderate (autosomal recessive, Ambry Genetics); definitive (autosomal recessive, ClinGen) PMID:22152675 PMID:22693042; strong (autosomal recessive, Labcorp Genetics (formerly Invitae)) PMID:239686 PMID:244030; strong (autosomal recessive, PanelApp Australia); 2 more
